Organism: Candidozyma auris
Source: Gene Ontology annotations
Aspect: molecular function
Evidence codes: IEA electronic annotation

Genes annotated directly (3):
- B9J08_001105: contributes to, IEA
- B9J08_002424: contributes to, IEA
- B9J08_003467: contributes to, IEA

GO term: 3'-5' DNA/RNA helicase activity
Unwinding of a DNA/RNA duplex in the 3' to 5' direction, driven by ATP hydrolysis.
Identifier: GO:0033679
Synonyms: 3' to 5' DNA/RNA helicase activity; ATP-dependent 3' to 5' DNA/RNA helicase activity; ATP-dependent 3'-5' DNA/RNA helicase activity
Parent terms: is a DNA/RNA helicase activity
